acid-thiol ligase activity
Escherichia coli K-12, Gene Ontology annotations

Catalysis of the joining of an acid and a thiol via a carbon-sulfur bond, with the concomitant hydrolysis of the diphosphate bond in ATP or a similar triphosphate.

Identifier: GO:0016878
Parent terms: is a ligase activity, forming carbon-sulfur bonds
Child terms with annotated genes: 2,3-dihydroxybenzoate--[aryl-carrier protein] ligase activity (1); [citrate (pro-3S)-lyase] ligase activity (1); fatty acid ligase activity (5); CoA-ligase activity (13)
Aspect: molecular function
Evidence codes: IEA electronic annotation

Genes annotated directly: enables, IEA (6):
menE, aas, caiC, fadD, fadK, entE

Further genes annotated to more specific terms (8):
- yahF (putative acyl-CoA synthetase YahF)
- AllF
- sucD (succinyl-CoA synthetase subunit alpha)
- paaK (phenylacetate-CoA ligase)
- sucC (succinyl-CoA synthetase subunit beta)
- prpE (propionyl-CoA synthetase)
- acs (acetyl-CoA synthetase (AMP-forming))
- citC (citrate lyase synthetase)
